Relations of Homo sapiens MED12 in curated interaction databases, through Pathway Commons

MED12 interacts with ACAD11 (BioGRID) [PMID 24981860]; ACAD8 (HPRD) [PMID 10235267]; APLP1 (IntAct) [PMID 21293490]; APLP2 (IntAct) [PMID 21293490]; APP (IntAct) [PMID 21293490]; AR (IntAct/BioGRID) [PMID 33640491, 35785414]; ATP2A2 (BioGRID) [PMID 27684187]; ATP5F1A (BioGRID) [PMID 27684187]; ATP5F1B (BioGRID) [PMID 27684187]; BAG2 (BioGRID) [PMID 27684187]; BMI1 (BioGRID) [PMID 24457600]; BRCA1 (IntAct/BioGRID) [PMID 29656893]; BRD4 (DIP/BioGRID) [PMID 16109376, 20098423, 32416067]; CAPRIN1 (BioGRID) [PMID 27684187]; CASC3 (IntAct/BioGRID) [PMID 26496610]; CCDC82 (IntAct/BioGRID) [PMID 26496610]; CCNC (IntAct/DIP/BioGRID/HPRD) [PMID 15175163, 17404243, 19047373, 20098423, 20133760, 24981860 and 4 more]; CCNF (BioGRID) [PMID 33729478]; CCNT1 (DIP/HPRD) [PMID 16109376, 20098423]; CCT2 (IntAct) [PMID 19047373]; CCT3 (IntAct) [PMID 19047373]; CCT4 (IntAct) [PMID 19047373]; CCT5 (IntAct/BioGRID) [PMID 19047373, 27684187]; CCT6A (IntAct) [PMID 19047373]; CCT7 (IntAct/HPRD) [PMID 16109376, 19047373].
MED12 interacts with CCT8 (IntAct) [PMID 19047373]; CDC16 (IntAct/BioGRID) [PMID 28514442, 33961781]; CDC5L (IntAct) [PMID 20467437]; CDK11B (HPRD) [PMID 15175163]; CDK19 (IntAct/BioGRID) [PMID 15175163, 19047373, 20133760, 23602568, 23746844, 23749998 and 7 more]; CDK8 (IntAct/DIP/BioGRID/HPRD) [PMID 10198638, 10882111, 11867769, 15175163, 19047373, 20098423 and 15 more]; CDK9 (DIP/BioGRID/HPRD) [PMID 16109376, 20098423, 20133760]; CFTR (BioGRID) [PMID 17110338]; COX20 (IntAct/BioGRID) [PMID 26496610]; CSNK1A1 (BioGRID) [PMID 27684187]; DDX21 (BioGRID) [PMID 27684187]; DDX27 (BioGRID) [PMID 27684187]; DDX3X (BioGRID) [PMID 27684187]; DDX5 (BioGRID) [PMID 27684187]; DNAJA1 (BioGRID) [PMID 27684187]; ECD (IntAct/BioGRID) [PMID 26496610]; EFTUD2 (BioGRID) [PMID 26344197]; EHMT2 (BioGRID) [PMID 18691967]; EPAS1 (BioGRID) [PMID 23275444]; ESR1 (IntAct/BioGRID) [PMID 11867769, 26487511, 31527615]; ESR2 (IntAct/BioGRID) [PMID 11867769, 21182203]; FBXL19 (BioGRID) [PMID 33961781]; FBXW7 (BioGRID) [PMID 23322298, 25720964]; G3BP2 (BioGRID) [PMID 27684187]; GCN1 (IntAct) [PMID 19047373].
MED12 interacts with GLI3 (BioGRID) [PMID 17000779]; H1-0 (IntAct/BioGRID) [PMID 30021884]; HDAC1 (BioGRID) [PMID 34709266]; HECW2 (BioGRID) [PMID 24163370]; HIF1A (IntAct/BioGRID) [PMID 23746844]; HNRNPD (BioGRID) [PMID 26318153]; HNRNPM (BioGRID) [PMID 27684187]; HSPA1A (BioGRID) [PMID 27684187]; HSPA1B (BioGRID) [PMID 27684187]; HSPA7 (BioGRID) [PMID 27684187]; HSPA8 (BioGRID) [PMID 27684187]; KAT2A (IntAct/BioGRID) [PMID 18418385, 26496610]; KDM1A (BioGRID) [PMID 34709266]; KHDRBS1 (BioGRID) [PMID 27684187]; KLHL12 (IntAct/BioGRID) [PMID 26496610]; LYST (BioGRID/HPRD) [PMID 11984006]; LZTS2 (IntAct/BioGRID) [PMID 26496610]; MATR3 (BioGRID) [PMID 27684187]; MAU2 (BioGRID) [PMID 31010829]; MDC1 (IntAct/BioGRID) [PMID 29656893]; MED1 (IntAct/DIP/BioGRID/HPRD) [PMID 10235267, 15175163, 15989967, 16109376, 18418385, 20098423 and 9 more]; MED10 (IntAct/DIP/BioGRID) [PMID 10882111, 14576168, 15175163, 15989967, 17404243, 20133760 and 5 more]; MED11 (IntAct/BioGRID/HPRD) [PMID 15175163, 20133760, 22939629, 24981860, 26496610, 33961781 and 1 more]; MED12L (BioGRID) [PMID 24981860]; MED13 (IntAct/DIP/BioGRID/HPRD) [PMID 10235267, 15175163, 18418385, 19047373, 20098423, 20133760 and 6 more].
MED12 interacts with MED13L (IntAct/BioGRID) [PMID 15175163, 24981860, 26344197, 26496610, 27684187, 33961781]; MED14 (IntAct/DIP/BioGRID/HPRD) [PMID 10235267, 15175163, 16109376, 18418385, 19047373, 20098423 and 8 more]; MED15 (IntAct/DIP/BioGRID/HPRD) [PMID 10235267, 14657022, 15175163, 20098423, 20133760, 24981860 and 2 more]; MED16 (IntAct/DIP/BioGRID/HPRD) [PMID 15175163, 18418385, 20098423, 20133760, 22939629, 24981860 and 3 more]; MED17 (IntAct/DIP/BioGRID/HPRD) [PMID 15175163, 16109376, 17404243, 18418385, 20098423, 20133760 and 5 more]; MED18 (IntAct/BioGRID/HPRD) [PMID 15175163, 15989967, 20133760, 24981860, 26344197, 26496610 and 3 more]; MED19 (IntAct/BioGRID/HPRD) [PMID 14576168, 15175163, 21729782, 23563140, 24981860, 26186194 and 4 more]; MED20 (IntAct/DIP/BioGRID/HPRD) [PMID 15175163, 17404243, 20133760, 24981860, 25281560, 26496610 and 3 more]; MED21 (IntAct/BioGRID/HPRD) [PMID 15175163, 20133760, 22939629, 24981860, 26496610, 28514442 and 2 more]; MED22 (IntAct/BioGRID/HPRD) [PMID 15175163, 20133760, 24981860, 26496610, 33961781]; MED23 (IntAct/DIP/BioGRID/HPRD) [PMID 10235267, 15175163, 18418385, 20098423, 20133760, 25281560 and 3 more]; MED24 (IntAct/DIP/BioGRID/HPRD) [PMID 15175163, 16109376, 17404243, 18418385, 19047373, 20098423 and 5 more]; MED25 (IntAct/DIP/BioGRID/HPRD) [PMID 10235267, 14657022, 15175163, 20098423, 20133760, 26496610 and 1 more]; MED26 (IntAct/DIP/BioGRID/HPRD) [PMID 15175163, 17404243, 20098423, 21729782, 23563140, 24981860]; MED27 (IntAct/BioGRID) [PMID 15175163, 20133760, 22939629, 24981860, 26344197, 26496610 and 3 more]; MED28 (IntAct/BioGRID/HPRD) [PMID 15175163, 15989967, 20133760, 24981860, 33961781, 35271311]; MED29 (IntAct/BioGRID/HPRD) [PMID 15175163, 15989967, 20133760, 22939629, 24981860, 26496610 and 2 more]; MED30 (IntAct/BioGRID/HPRD) [PMID 15175163, 15989967, 18691967, 20133760, 24981860, 26496610 and 2 more]; MED31 (IntAct/BioGRID/HPRD) [PMID 15175163, 20133760, 24981860, 26496610, 33961781, 35271311]; MED4 (IntAct/BioGRID/HPRD) [PMID 15175163, 20133760, 21293490, 22939629, 24981860, 25281560 and 4 more]; MED6 (IntAct/BioGRID/HPRD) [PMID 10235267, 15175163, 20133760, 22939629, 24981860, 26344197 and 4 more]; MED7 (IntAct/BioGRID/HPRD) [PMID 15175163, 24981860, 26186194, 26496610, 28514442, 33961781]; MED8 (IntAct/BioGRID/HPRD) [PMID 10235267, 12584197, 15175163, 20133760, 22939629, 24981860 and 4 more]; MED9 (IntAct/BioGRID/HPRD) [PMID 14638676, 15175163, 24981860, 26496610, 27684187, 35271311]; MEN1 (IntAct/BioGRID) [PMID 26496610].
MED12 interacts with MICU1 (HPRD) [PMID 10235267]; MKI67 (IntAct/BioGRID) [PMID 26949251, 27684187]; MYC (BioGRID) [PMID 29467282]; MYO1C (IntAct/BioGRID) [PMID 26496610]; NANOG (BioGRID) [PMID 19036726]; NCAPH2 (IntAct/BioGRID) [PMID 28514442, 33961781]; NIPBL (BioGRID) [PMID 31010829]; NOLC1 (BioGRID) [PMID 27684187]; NOP58 (BioGRID) [PMID 27684187]; NR1I3 (BioGRID) [PMID 26186194]; NTRK1 (BioGRID) [PMID 25921289]; NUDCD1 (IntAct) [PMID 29021621]; NUMA1 (BioGRID) [PMID 27684187]; NUP43 (BioGRID) [PMID 37689310]; OCM2 (BioGRID) [PMID 33961781]; PKP3 (BioGRID) [PMID 27684187]; PLEKHA4 (BioGRID) [PMID 31091453]; POLDIP3 (BioGRID) [PMID 27684187]; POLR2A (BioGRID) [PMID 24981860]; POLR2B (BioGRID) [PMID 24981860]; POLR2C (BioGRID) [PMID 24981860]; POLR2E (BioGRID) [PMID 20133760, 24981860]; POLR2G (BioGRID) [PMID 24981860]; POLR2H (BioGRID) [PMID 24981860]; POLR2I (BioGRID) [PMID 24981860].
MED12 interacts with PPARGC1A (BioGRID) [PMID 14636573]; PPP4R1L (BioGRID) [PMID 33961781]; PRKDC (IntAct) [PMID 19047373]; PRPF19 (BioGRID) [PMID 27684187]; PRPF8 (BioGRID) [PMID 26344197]; PTBP1 (BioGRID) [PMID 27684187]; PTEN (BioGRID) [PMID 15717329]; QKI (BioGRID) [PMID 20133760]; RAN (BioGRID) [PMID 27684187]; RCOR1 (BioGRID) [PMID 20133760, 34709266]; RIGI (BioGRID) [PMID 32513696]; RNF4 (BioGRID) [PMID 29180619]; RPL12 (BioGRID) [PMID 27684187]; RPS15A (BioGRID) [PMID 27684187]; RPS27A (BioGRID) [PMID 27684187]; RPS3A (BioGRID) [PMID 27684187]; RUNX1 (BioGRID) [PMID 28533407]; RUVBL1 (BioGRID) [PMID 27684187]; SEC61B (IntAct/BioGRID) [PMID 26496610]; SHARPIN (BioGRID) [PMID 33961781]; SIRT6 (IntAct/BioGRID) [PMID 26496610]; SIRT7 (BioGRID) [PMID 22586326]; SMC4 (BioGRID) [PMID 27684187]; SNRNP200 (BioGRID) [PMID 26344197]; SNRNP40 (BioGRID) [PMID 37689310].
MED12 interacts with SOX9 (BioGRID/HPRD) [PMID 12136106]; SPTLC1 (IntAct/BioGRID) [PMID 26496610]; SREBF1 (BioGRID) [PMID 10235267, 11834832, 16799563]; STN1 (BioGRID) [PMID 20133760]; SUPT3H (BioGRID) [PMID 17967894]; TACC2 (HPRD) [PMID 15175163]; TADA2A (BioGRID) [PMID 20508642]; TADA3 (IntAct/BioGRID) [PMID 26496610]; TAF15 (IntAct/BioGRID) [PMID 26496610]; TCP1 (IntAct) [PMID 19047373]; TGFBR2 (IntAct) [PMID 23178117]; THRA (BioGRID) [PMID 8710870, 10198638]; THRAP3 (BioGRID) [PMID 27684187]; TNRC6A (BioGRID) [PMID 28813667]; TOP3B (BioGRID) [PMID 35748872]; TP53BP1 (IntAct/BioGRID) [PMID 29656893]; TRIM25 (BioGRID) [PMID 29117863]; TRIM67 (BioGRID) [PMID 36215168]; TRIP4 (BioGRID) [PMID 20133760]; TRRAP (IntAct/BioGRID) [PMID 18418385]; VDR (BioGRID) [PMID 10198638, 10235266, 35091793]; VIRMA (BioGRID) [PMID 29507755]; WBP2 (IntAct/BioGRID) [PMID 26496610]; XPO1 (BioGRID) [PMID 26673895]; ZC3H13 (BioGRID) [PMID 20133760].
MED12 is in a complex with ACAD8 (CORUM) [PMID 10235267]; APP (CORUM) [PMID 21293490]; BRD4 (CORUM) [PMID 16109376]; CCNC (IntAct/CORUM) [PMID 10198638, 10882111, 11834832, 11867769, 14681455, 15175163 and 3 more]; CCNT1 (CORUM) [PMID 16109376]; CDK19 (IntAct/CORUM) [PMID 14681455, 15175163, 22117896, 23563140]; CDK8 (IntAct/CORUM) [PMID 10198638, 10882111, 11834832, 11867769, 14657022, 14681455 and 4 more]; CDK9 (CORUM) [PMID 16109376]; EP300 (CORUM) [PMID 11867769]; ESR1 (CORUM) [PMID 11867769, 11931763]; ESR2 (CORUM) [PMID 11867769]; KAT2A (CORUM) [PMID 11931763]; MED1 (CORUM) [PMID 8710870, 9637681, 10198638, 10235266, 10235267, 10882111 and 6 more]; MED10 (CORUM) [PMID 10198638, 10882111, 11867769, 15175163]; MED11 (CORUM) [PMID 15175163]; MED13 (IntAct/CORUM) [PMID 9637681, 10198638, 10235266, 10235267, 10882111, 11834832 and 8 more]; MED13L (CORUM) [PMID 15175163]; MED14 (CORUM) [PMID 8710870, 9637681, 10198638, 10235266, 10235267, 10882111 and 6 more]; MED15 (CORUM) [PMID 10235267, 11834832, 14657022, 15175163]; MED16 (CORUM) [PMID 8710870, 9637681, 10198638, 10235266, 10882111, 11867769 and 3 more]; MED17 (CORUM) [PMID 8710870, 9637681, 10198638, 10235266, 10235267, 10882111 and 6 more]; MED18 (CORUM) [PMID 15175163]; MED19 (CORUM) [PMID 15175163]; MED20 (CORUM) [PMID 10882111, 11867769, 15175163]; MED21 (CORUM) [PMID 10198638, 10882111, 11834832, 11867769, 15175163].
MED12 is in a complex with MED22 (CORUM) [PMID 15175163]; MED23 (CORUM) [PMID 9637681, 10235266, 10235267, 11834832, 11867769, 11931763 and 2 more]; MED24 (CORUM) [PMID 8710870, 9637681, 10198638, 10235266, 10235267, 10882111 and 5 more]; MED25 (CORUM) [PMID 10235267, 11834832, 14657022, 15175163]; MED26 (CORUM) [PMID 9637681, 10235266, 10235267, 11834832, 14657022, 15175163]; MED27 (CORUM) [PMID 10198638, 10882111, 15175163]; MED28 (CORUM) [PMID 15175163]; MED29 (CORUM) [PMID 15175163]; MED30 (CORUM) [PMID 15175163]; MED31 (CORUM) [PMID 10198638, 10882111, 15175163]; MED4 (CORUM) [PMID 9637681, 10198638, 10235266, 10235267, 15175163]; MED6 (CORUM) [PMID 9637681, 10198638, 10235266, 10235267, 10882111, 11834832 and 3 more]; MED7 (CORUM) [PMID 9637681, 10235266, 10235267, 10882111, 11834832, 11867769 and 2 more]; MED8 (CORUM) [PMID 10235267, 15175163]; MED9 (CORUM) [PMID 15175163]; NCOA1 (CORUM) [PMID 11867769]; RXRB (CORUM) [PMID 9637681, 10235266]; THRA (CORUM) [PMID 8710870, 10198638]; THRAP3 (CORUM) [PMID 8710870, 10198638, 10882111]; TRRAP (CORUM) [PMID 11931763]; VDR (CORUM) [PMID 9637681, 10235266].